# DNMT3A (DNA methyltransferase 3 alpha)

Organism: Homo sapiens
Source: TransmiR v3, ChIP-seq

Level 1: binding at a predicted promoter (148):
hsa-let-7a-1, hsa-let-7d, hsa-let-7e, hsa-let-7f-1, hsa-mir-1-1, hsa-mir-10396a, hsa-mir-10397, hsa-mir-10398, hsa-mir-10401, hsa-mir-10522, hsa-mir-10523, hsa-mir-10525, hsa-mir-10a, hsa-mir-11181, hsa-mir-12118, hsa-mir-12121, hsa-mir-12124, hsa-mir-12136, hsa-mir-1229, hsa-mir-1231, hsa-mir-1237, hsa-mir-125a, hsa-mir-1301, hsa-mir-1302-1, hsa-mir-1302-5,
hsa-mir-133a-2, hsa-mir-140, hsa-mir-181c, hsa-mir-181d, hsa-mir-1908, hsa-mir-1915, hsa-mir-193b, hsa-mir-22, hsa-mir-23a, hsa-mir-24-2, hsa-mir-27a, hsa-mir-301a, hsa-mir-3137, hsa-mir-3139, hsa-mir-3173, hsa-mir-3180-1, hsa-mir-3180-2, hsa-mir-3180-3, hsa-mir-3180-4, hsa-mir-3183, hsa-mir-3188, hsa-mir-3196, hsa-mir-3197, hsa-mir-3202-1, hsa-mir-337,
hsa-mir-339, hsa-mir-3610, hsa-mir-3648-1, hsa-mir-3648-2, hsa-mir-3649, hsa-mir-3654, hsa-mir-365a, hsa-mir-3678, hsa-mir-3680-2, hsa-mir-378d-2, hsa-mir-3910-1, hsa-mir-3940, hsa-mir-3978, hsa-mir-4261, hsa-mir-4263, hsa-mir-4291, hsa-mir-4296, hsa-mir-4312, hsa-mir-4322, hsa-mir-4429, hsa-mir-4483, hsa-mir-4505, hsa-mir-4516, hsa-mir-4521, hsa-mir-4523,
hsa-mir-4530, hsa-mir-4531, hsa-mir-454, hsa-mir-4638, hsa-mir-4644, hsa-mir-4652, hsa-mir-4655, hsa-mir-4658, hsa-mir-4665, hsa-mir-4672, hsa-mir-4682, hsa-mir-4683, hsa-mir-4690, hsa-mir-4742, hsa-mir-4753, hsa-mir-4757, hsa-mir-4764, hsa-mir-4797, hsa-mir-4803, hsa-mir-548aa-2, hsa-mir-548al, hsa-mir-548ar, hsa-mir-550a-3, hsa-mir-554, hsa-mir-568,
hsa-mir-5682, hsa-mir-5683, hsa-mir-5690, hsa-mir-5693, hsa-mir-570, hsa-mir-5704, hsa-mir-598, hsa-mir-608, hsa-mir-609, hsa-mir-612, hsa-mir-6132, hsa-mir-616, hsa-mir-619, hsa-mir-6511a-1, hsa-mir-6511a-2, hsa-mir-652, hsa-mir-6529, hsa-mir-662, hsa-mir-663a, hsa-mir-665, hsa-mir-6717, hsa-mir-6720, hsa-mir-6721, hsa-mir-6722, hsa-mir-6724-1,
hsa-mir-6724-3, hsa-mir-6752, hsa-mir-6770-1, hsa-mir-6770-2, hsa-mir-6770-3, hsa-mir-6779, hsa-mir-6785, hsa-mir-6796, hsa-mir-6800, hsa-mir-6807, hsa-mir-6809, hsa-mir-6833, hsa-mir-6837, hsa-mir-6872, hsa-mir-760, hsa-mir-7706, hsa-mir-8063, hsa-mir-8083, hsa-mir-8089, hsa-mir-9-2, hsa-mir-943, hsa-mir-9898, hsa-mir-99b

Level 2: binding at a promoter supported by high-throughput data (46):
- hsa-mir-6733
- hsa-mir-1183
- hsa-mir-7705
- hsa-mir-488
- hsa-mir-4641
- hsa-mir-10b
- hsa-mir-4480
- hsa-mir-6505
- hsa-mir-584
- hsa-mir-1303
- hsa-mir-6797
- hsa-mir-1273h
- hsa-mir-103a-2
- hsa-mir-885
- hsa-mir-5586
- hsa-mir-1255b-2
- hsa-mir-32
- hsa-mir-617
- hsa-mir-634
- hsa-mir-6780a
- hsa-mir-5004
- hsa-mir-548aw
- hsa-mir-6766
- hsa-mir-3154
- hsa-mir-7-1
- hsa-mir-550a-2
- hsa-mir-4461
- hsa-mir-26b
- hsa-mir-6827
- hsa-mir-6759
- hsa-mir-4733
- hsa-mir-4755
- hsa-mir-4485
- hsa-mir-199b
- hsa-mir-128-1
- hsa-mir-620
- hsa-mir-4756
- hsa-mir-4709
- hsa-mir-8072
- hsa-mir-618
- hsa-mir-4444-1
- hsa-mir-624
- hsa-mir-4796
- hsa-mir-583
- hsa-mir-5191
- hsa-mir-579
